# activin responsive factor complex

Organism: Xenopus laevis
Source: Gene Ontology annotations
Aspect: cellular component
Evidence codes: IDA direct assay; IEA electronic annotation; IPI physical interaction

A transcriptionally active complex that binds to an activin response element (ARE) in the promoter of target genes, and is composed of two SMAD2 proteins, one SMAD4 protein and a Forkhead activin signal transducer (FAST) transcription factor.

Genes annotated directly (2):
- foxh1.2.L (forkhead box H1, gene 2 L homeolog): part of, IDA PMID:12050132; IPI with UniProtKB:Q13485 PMID:12374795; IPI with UniProtKB:Q91912 PMID:12374795; IEA
- foxh1.L (forkhead box H1 L homeolog): part of, IDA PMID:12050132; IPI with UniProtKB:Q13485 PMID:12374795; IPI with UniProtKB:Q91912 PMID:12374795; IPI with UniProtKB:Q91912 PMID:8878477; 3 more

Identifier: GO:0032444
Synonyms: ARF complex
Parent terms: is a RNA polymerase II transcription regulator complex
